immunodeficiency 116
Homo sapiens, Rat Genome Database disease ontology annotations

A T cell deficiency that is characterized by the onset of recurrent upper and lower respiratory tract infections in infancy or early childhood and that has material basis in homozygous mutation in the CD8-alpha gene on chromosome 2p12.

Identifier: DOID:0061082
Synonyms: CD8A-RELATED CONDITION; CD8 Deficiency, Familial
Parent terms: is a autosomal recessive disease; is a T cell deficiency
Evidence codes: EXP inferred from experiment; IAGP association of genotype and phenotype

Genes annotated directly (1):
- CD8A (CD8 subunit alpha): EXP from CTD; IAGP from OMIM; IAGP from ClinVar PMID:11435463; 3 more
